# Bipolar cells, Retina

Organism: Mus musculus
Source: singleCellBase
Tissue: Retina

Markers, PMID 31775049 (4):
- Prdm8 (PR domain containing 8)
- Pcp2 (Purkinje cell protein 2 (L7))
- Vstm2b (V-set and transmembrane domain containing 2B)
- Prkca (protein kinase C, alpha)

Markers, PMID 31843893 (7):
Grm6 Otx2 Prkca Sebox Trpm1 Vstm2b Vsx2

Markers, PMID 32457148 (2):
Prkca, Lrtm1

Markers, PMID 30645148 (4):
Cabp5 Sebox Vsx2 Vsx1

Markers, PMID 31128945 (1):
Otx2

Markers, PMID 31128945 (3):
Isl1, Pkc, Vsx2

Markers, PMID 31128945 (1):
Otx2

Markers, PMID 31128945 (3):
Isl1, Pkc, Vsx2

Markers, PMID 31170999 (3):
Grik1, Grm6, Vsx2

Markers, PMID 31775049 (5):
Gsg1, Isl1, Sox6, Trpm1, Vsx1

Markers, PMID 32166783 (10):
- Cabp5 (calcium binding protein 5)
- Grik1 (glutamate receptor, ionotropic, kainate 1)
- Grm6 (glutamate receptor, metabotropic 6)
- Otx2 (orthodenticle homeobox 2)
- Prkca (protein kinase C, alpha)
- Scgn (secretagogin, EF-hand calcium binding protein)
- Sebox (SEBOX homeobox)
- Trpm1 (transient receptor potential cation channel, subfamily M, member 1)
- Vsx1 (visual system homeobox 1)
- Vsx2 (visual system homeobox 2)

Markers, PMID 32650816 (1):
Vsx2

Markers, PMID 32734440 (7):
- Cabp5 (calcium binding protein 5)
- Grm6 (glutamate receptor, metabotropic 6)
- Isl1 (ISL1 transcription factor, LIM/homeodomain)
- Lhx3 (LIM homeobox protein 3)
- Otx2 (orthodenticle homeobox 2)
- Slc1a2 (solute carrier family 1 (glial high affinity glutamate transporter), member 2)
- Vsx2 (visual system homeobox 2)

Markers, PMID 31843893 (9):
- Fezf2 (Fez family zinc finger 2)
- Glra1 (glycine receptor, alpha 1 subunit)
- Grik1 (glutamate receptor, ionotropic, kainate 1)
- Lhx4 (LIM homeobox protein 4)
- Otx2 (orthodenticle homeobox 2)
- Scgn (secretagogin, EF-hand calcium binding protein)
- Vsx1 (visual system homeobox 1)
- Vsx2 (visual system homeobox 2)
- Zfhx4 (zinc finger homeodomain 4)

Markers, PMID 32457148 (2):
Grik1 Lrtm1

Subtypes: Rod bipolar cells; Cone bipolar cells
Papers: Cell-Type-Specific Complement Expression in the Healthy and Diseased Retina | Comprehensive analysis of a Mouse model of spontaneous uveoretinitis using single-cell RNA sequencing | Forward genetic analysis using OCT screening identifies Sfxn3 mutations leading to progressive outer retinal degeneration in mice | Conditional deletion of Des1 in the Mouse retina does not impair the visual cycle in cones | Single-Cell RNA-Seq Analysis of Retinal Development Identififies NFI Factors as Regulating Mitotic Exit and Late-Born Cell Specifification
